# Dpysl2

Organism: Mus musculus
Source: miEAA, NPInter mature

microRNAs (5):
- mmu-miR-32-5p
- mmu-miR-879-3p
- mmu-miR-345-3p
- mmu-miR-367-3p
- mmu-miR-9-3p
